# dilated cardiomyopathy 1Y

Organism: Rattus norvegicus
Source: Alliance of Genome Resources disease annotations
Evidence codes: IEA electronic annotation

A dilated cardiomyopathy that has material basis in mutation in the TPM1 gene on chromosome 15q22.1.

Associated genes (1):
- Tpm1 (tropomyosin 1): implicated via orthology, IEA based on TPM1 (Hsa), Tpm1 (Mmu)

Identifier: DOID:0110457
Synonyms: CMD1Y
Parent terms: is a autosomal dominant disease; is a dilated cardiomyopathy
